# BIOCARTA_D4GDI_PATHWAY

Organism: Mus musculus
Source: MSigDB 2026.2.Mm, BioCarta pathways

D4-GDI Signaling Pathway. D4-GDI (GDP dissociation inhibitor) is a negative regulator of the ras related Rho Family of GTPases. Since the rho GTPases promote cytoskeletal and membrane changes associated with apoptotic cell death, the removal of the D4-GDI block through its cleavage is important for inducing apoptosis. Caspase-3 cleaves the 28 kDa mature form of D4-GDI to give a 5 kDa and 23 kDa Size fragment. The 23 kDa fragment then translocates to the nucleus. The mechanisms involving cleavage of D4-GDI with apoptosis are not presently known. Activation of the Jun N-Terminal kinase, a regulator of apoptosis, may be one of the mechanisms.

Members (12):
- Apaf1 (apoptotic peptidase activating factor 1)
- Arhgap5 (Rho GTPase activating protein 5)
- Arhgdib (Rho, GDP dissociation inhibitor beta)
- Casp1 (caspase 1)
- Casp3 (caspase 3)
- Casp8 (caspase 8)
- Casp9 (caspase 9)
- Cycs (cytochrome c, somatic)
- Gzmb (granzyme B)
- Jun (Jun proto-oncogene, AP-1 transcription factor subunit)
- Parp1 (poly (ADP-ribose) polymerase family, member 1)
- Prf1 (perforin 1 (pore forming protein))
